# ionic stress resistance: decreased (manganese(II) chloride)

Organism: Saccharomyces cerevisiae S288C
Source: Saccharomyces Genome Database phenotype annotations

Genes whose perturbation gives this phenotype (1):
- CHO1 (CDP-diacylglycerol-serine O-phosphatidyltransferase): null, classical genetics PMID:8026579

Parent terms: is a ionic stress resistance: decreased
